GO term: cellular developmental process
Species: Bos taurus
Database: Gene Ontology annotations
Description: A biological process whose specific outcome is the progression of a cell over time from an initial condition to a later condition.
Identifier: GO:0048869
Parent terms: is a cellular process; is a developmental process
Child terms with annotated genes: cell fate specification (28); cell fate determination (6); programmed cell death involved in cell development (1); cell differentiation (1571); cell dedifferentiation (3); cell fate commitment (73); cell development (964); cell maturation (72)
Aspect: biological process
Further genes annotated only to more specific terms: 1572
Evidence codes: IEA electronic annotation

Genes annotated directly (1):
- PRDM1 (PR/SET domain 1): involved in, IEA
